Organism: Homo sapiens
Source: Rat Genome Database disease ontology annotations
Evidence codes: IAGP association of genotype and phenotype

Genes annotated directly (1):
- PUS3 (pseudouridine synthase 3): IAGP from OMIM

Disease: Neurodevelopmental Disorder with Microcephaly and Gray Sclerae
MRT55 is caused by homozygous mutation in the PUS3 gene on chromosome 11q24.
Identifier: DOID:9000355
Synonyms: Mental Retardation, Autosomal Recessive 55; MRT55; NEDMIGS; PUS3-RELATED CONDITION; SEVERE GROWTH DEFICIENCY-STRABISMUS-EXTENSIVE DERMAL MELANOCYTOSIS-INTELLECTUAL DISABILITY SYNDROME
Parent terms: is a autosomal recessive intellectual developmental disorder
